# Wasf2

Organism: Mus musculus
Source: miEAA, miRTarBase mature

microRNAs (6):
- mmu-miR-190a-5p
- mmu-miR-223-3p
- mmu-miR-26a-5p
- mmu-miR-324-3p
- mmu-miR-541-5p
- mmu-miR-9-5p
